Transcription factor: HB-7 (AT2G46680) (part 3 of 3)
Species: Arabidopsis thaliana
Database: AGRIS AtRegNet

DAP-seq targets, PMID 27203113, continued:
EIF2 BETA, CVP2, AT5G06670, AT5G16040, AT3G56340, AT2G07212, AT4G33310, MYB14, CLE16, AT3G45740, STP4, HB30, MIR168a, GLR2.3, AT4G01650, AT4G34320, RD21A, NFU3, MAP2B, AT3G17225, AT5G60670, AT3G60690, AT5G19090, TWN2, SPA1,
AT4G22785, RALFL22, AT3G58165, AT5G50130, AT5G59860, RABA6a, AT2G25312, AT3G61962, AT1G64355, AT1G55240, AT4G26810, AT1G09730, AT3G25210, AGL72, AT1G72530, GDU2, AT2G38610, NAC100, AT3G46950, AT5G64270, DCL4, UBC35, AT3G23620, PEX13, CTF2B,
SS3, AT1G22540, AT4G03000, AT4G35130, AT3G15970, AT1G05380, GLR2.7, SUA, ADK1, AT3G48540, PROPEP6, AT1G57570, AT1G77610, UBC14, AT2G47640, LBD20, NAC083, ATM1, AT1G67270, AT1G08125, AT4G06750, AT4G22800, SIEL, cwINV6, AT4G32900,
AT1G61860, MAN7, MYB63, AT4G39560, SARD1, CCB1, AT5G17720, AT5G53144, AT4G28770, BARD1, AT3G50755, AT5G24230, AT5G47060, AT3G26922, AT5G47360, AT2G34315, REM1, AT1G75580, SHB1, AT2G28080, AT2G11851, AT4G17440, CAL, AT1G55450, AT1G43600,
MYA1, AT5G67050, AT1G72480, AT1G72240, PEPKR2, UGLYAH, RTFL12, AT4G21445, NDL3, PRORP1, AT4G14020, AT4G22820, AT2G02590, VAL3, AT2G43580, AT1G64610, ABCC8, AT4G14500, AT5G23690, CPK20, AT1G02320, AT3G12180, AT3G29570, NADK1, AT3G09280,
SIR, AT4G35785, FAR4, AT1G50670, AT1G72890, MEE40, FLS4, AT2G04043, AT5G61290, bHLH093, AT1G68340, NUDT17, AT2G30480, SEC8, AT4G25260, AT2G17477, AT1G33700, AT2G34800, AT1G48090, AT3G50840, PMEI1, AT4G15430, HB52, AT5G14090, GAD2,
AT1G18700, STIPL1, AT3G44810, LCR11, CDI, NIG, AT2G42170, AT2G19582, AT5G33393, AT3G48640, AT2G19970, AT5G24316, AT3G62529, GATA5, AT4G39404, VIP5, AT3G06440, CYP78A6, AT3G01750, AT5G06570, AT4G31280, AT4G25900, CHIP, AT5G22430, AT2G37500,
MAKR2, DOX1, AT1G32630, EXPA15, CYP96A1, AT1G18760, AT2G06025, AT5G28160, AT1G36560, NAGS1, AT1G45150, AT2G32170, MAPKKK21, AGP31, AT3G50651, DEG3, MIR171c, ABCG18, AT3G06125, AT1G05870, MUR4, AT1G80200, AT3G09250, AT4G20030, LCR23,
MEE62, UGD2, SBT1.3, AT2G10110, GRF1, AT1G03010, HAT1, AT2G12100, CKX5, AT3G42430, AT1G28190, ARA-2, HEMD, PMT1, 4CL5, TGG2, HAB2, XYL4, ABIL3, AT3G05835, AT4G04313, AT5G16520, HVA22C, AT2G21860, ATG18D,
AT2G30350, AT5G57290, AT2G29970, AT2G18810, AT1G35210, AT2G36720, AT5G53320, AT1G49500, AT5G52882, AT5G10410, AT5G57565, AT5G32628, FAF1, PP2-A13, AT3G42100, OFP5, IP5PII, SIP1, WRKY23, AT4G07786, CYP705A3, AT5G66480, NST1, KINESIN-13A, AT5G67390,
CYP96A12, AAP5, AT5G27345, AT4G36850, AT4G15030, ABCB13, AT5G28940, AT1G36990, AT3G30520, AT5G57510, AT1G29220, RD28, KU80, APRR8, VHA-A2, AT4G05380, AT4G06571, AT5G17740, AT4G05490, AT5G45850, NSI, AT3G48460, ZFP5, AT2G03350, UMAMIT36,
AT3G23200, URH1, AT5G49430, CNGC3, MIR839, AT3G43890, AT1G41755, AT4G08094, PLL4, AT5G06830, AT2G03180, SULTR3;5, AT1G29630, AT4G03810, AT5G11930, AT3G15330, AT5G65180, RAPTOR1, AT2G39320, AT5G58300, AT5G48657, AT2G34160, AT4G08267, NDA1, AT5G57150,
AT3G49630, TBL27, AT1G01640, RBOH F, MYB122, GLIP5, AT5G51080, AT1G37037, RAB7A, AT5G55560, AT1G09060, AT2G32320, AT1G72500, PTAC14, AT3G57620, AT2G21010, TAF15b, HAC1, ADAP, AT5G39600, AT1G32690, AT2G29995, AT4G34588, TSA1, AT2G38990,
ROC7, AT1G10260, AT2G43640, GONST4, AT5G03420, AT1G71691, CDS5, SUT4, AT3G61160, ATR2, VEL1, AT5G05350, AT1G11210, AT4G24973, AT1G27620, AT2G10760, EXO70D1, AT3G29630, AT3G08920, AT1G03740, AT2G23093, AT3G02370, AT3G30183, SDH8, VSR7,
AT1G06149, RSL4, AT2G41233, OASA1, AT2G44130, AT4G20930, AT5G51910, GDH3, AT2G36040, CYP86A7, AT1G51310, HSL2, AT2G07780, PERK3, HHP3, AT1G30070, AT2G25150, ABCC13, NAP5, AT2G47350, AT4G30010, AT1G10650, AGP9, FLP1, AT1G21330,
AT4G25433, AT5G28700, NIT1, TPL, ATPC1, APE2, ATRER1A, AT3G16180, FPF1, AT3G26920, GR1, AT5G22480, AT4G22545, AT4G17960, AT4G08110, AT2G40008, AT4G30830, AT1G02770, ARF4, AT3G58720, AT3G44980, NIT2, RUS6, AT5G01260, RBL2,
CSLB04, OEP37, FKBP13, FAB1C, AT5G54585, AT2G15850, NGA2, AT5G11850, AT1G11690, AT1G21395, AT5G61412, LCR16, AT1G52630, AT2G02910, IDD4, PEP7, AT4G13010, BMY3, XTH4, 3xHMG-box1, AT1G33190, HS1, AT1G76800, AT3G03880, AT1G28040,
AT3G62040, PAP10, AT3G04540, AT1G06200, AT5G57126, AT5G41401, BGLU18, ALE2, AT2G43660, AT4G13030, AT1G36936, AT5G11470, AT3G63450, BG3, ANN6, AT5G37610, MIR2111a, AT1G48070, BSK5, scpl20, AT1G56150, AT3G43880, AT5G38130, AT5G26360, CRK37,
AT4G08145, NAP, AT1G50910, AT1G27220, LpxK, NRP1, BRG1, FAR7, AT4G09190, AT1G26130, HK2, AT1G74250, RBL1, CYP708A2, ABCG22, SOL1, AT1G29290, AT1G09640, AT5G28235, KUP6, AT5G56990, RSL1, AT5G16460, AT3G22980, RPN1A,
AT3G43050, AT4G10815, NAMT1, AT2G36950, AT4G08650, UNE2, AT4G38500, GLIP2, AT5G51845, AT1G08315, AT3G01690, AVA-P1, DFL1, AT5G35688, emb2458, ZF3, AT1G14170, AT4G04545, AT5G38895, GID1C, AT3G22470, AT3G24600, AT4G17830, AT5G10020, CYP705A5,
MEF9, AT3G11680, AT4G12540, AT3G57120, AT1G04171, EXPA20, AT2G21760, AT1G25988, PI4K GAMMA 7, AT4G22580, AT2G05590, AT3G23550, AT1G16040, AT1G52120, AT4G11945, AT1G61900, AT2G11460, AT1G13820, HVA22J, AT1G49840, AT1G22767, ENODL8, AT2G22241, AT5G28690, AT3G28010,
AT3G53820, YAB5, AT5G51160, PP2-B12, CYP72C1, PDLP1, NPQ1, AT3G17030, RABA6b, AT5G35370, AGL81, RGD3, AT3G03230, AT5G56560, SKIP5, STT3A, CM3, AT4G16045, AT1G67050, AT4G08275, MYB43, AT4G08107, DML2, AT4G09644, WAVH1,
AT2G34210, AT5G62890, AT5G46720, XTH7, AT4G12100, AT2G33390, AT4G06552, ATG18G, ATKRS-1, PYD4, AT5G65440, WRKY66, AT4G26620, AT1G70100, AT2G17300, UNE7, AT1G09310, AT5G57000, AT2G04047, PAS2, ST4C, AT1G13490, IRX15-L, AT2G22890, CHX17,
AT4G08910, AT5G05960, AT3G52440, AT1G61330, AT4G32370, OEP16-1, AT2G43375, KCS19, AT4G03635, PP2-B4, AT3G22540, MYB36, AT2G44670, AT5G26760, AT5G52990, AT3G43430, emb2734, AT3G27140, AT2G32750, AT2G27770, BRG2, AT1G27595, AT4G26190, AT1G24010, AT1G35535,
AT1G73560, NPQ4, AT3G19520, RLM1, AT4G15710, ABCC14, NANA, AT2G10930, PP2-B14, CPISCA, AT1G68200, AT3G14490, NET1A, emb1507, AT5G24200, BBX12, AT1G35830, RXF26, PRK1, AT3G13650, AT4G17280, AT3G13700, AGL77, AT2G15045, AT4G22870,
EMB1080, ELP6, AT5G63905, AT2G35760, AT3G30847, AT1G49730, AT3G22968, TEM1, AT3G15380, AT2G20100, AT4G27652, AGP25, MUM2, AT3G45190, AT1G29550, AT4G02820, AT2G23710, AT3G49790, AHP3, AT3G03852, PMH2, BAT5, TPS10, AT4G32250, AT4G36230,
WRKY54, AT1G23970, AT3G27610, AT3G13672, AT1G06010, AT1G44760, PSK6, AT3G46260, AT4G21500, AT3G28690, MIR164c, ABI5, AT5G28465, AT3G30708, CHI, AT5G15910, AT5G06770, AT1G44020, EMB2729, AT1G32160, AT3G51150, AT4G16670, SBH2, AT5G01390, AT4G16330,
ABCB21, AT4G11700, AT2G43460, AT4G03700, PRP2, RCE1, JAL23, GILT, AT2G18720, DOGT1, AT1G61890, CLPR4, AT5G50175, AT5G58810, HUA2, ARA4, ELF8, BRL3, MEE12, AT5G18600, AT5G41761, AT2G37600, TPS8, AT5G20860, COBL8,
AGL24, LCR35, AT5G40981, AT4G37530, AT4G31340, AT5G64980, AT4G23760, TUB2, AT5G49138, AAP7, AT1G43835, CEL3, AT2G05450, CCD7, AT3G30147, AT5G59900, AT3G16610, scpl28, AT5G35615, AT3G47341, CAF1a, AT5G44973, Cand7, SNRK2.9, AT5G37540,
AT1G04280, AT1G72090, SBT4.12, AT5G19680, AT3G46911, LSH5, AT2G28490, AT1G22120, AT1G47820, AT1G59885, AT1G64340, AT3G02490, RUP2, GUS2, CYP71A16, AHP2, AT3G26480, SLP3, PFD5, RAC10, AT3G58000, AT4G15545, CDC20.2, AT2G34060, CESA2,
AT1G15430, AT1G54500, ARR11, AT2G12670, AT3G44970, AST91, DIS2, TGA9, AT1G23270, AT1G32580, CYP71A15, NAC089, CB5-B, AT3G06670, AT4G01390, AT5G52220, AT1G76510, EMB2794, AT4G20325, AT2G44380, GTE7, PFA-DSP1, AT1G34100, THO1, UMAMIT19,
AT1G34360, AT2G10940, AT1G35360, AT1G38440, AT5G65170, PUB19, SMZ, CYP71B7, AT2G07806, PAN, AT4G27700, NP2, AT1G41920, AT4G06648, AT4G15080, BZIP25, CSLG1, AT4G31130, AT3G42950, AT2G25950, GDI1, AT1G27000, AT4G23432, AT5G16900, AT2G30115,
MIRO1, TXND9, AT2G12475, AT2G20210, bZIP, PHOS32, CDF3, AT5G56900, LOX4, CCR1, CKX1, SNRK2.1, AT5G45840, AT4G12640, AT3G44590, AT1G49032, AT1G48080, STK, GA3OX3, SHT, AT4G10940, AT2G06910, PAP21, AT2G16380, AT5G49710,
AT4G19720, GL3, AT5G67385, AT4G04150, VND7, AT5G49945, RABH1a, AT1G16360, cICDH, ATS, AT3G22620, MIR843, AT4G31570, AT3G42860, 3BETAHSD/D1, AT2G34730, AT4G24970, AT4G06639, AT5G51180, AT1G41875, WAKL5, LAS1, AT5G43460, AT4G29870, AT3G11580,
AT3G22160, SAG21, AT3G27327, AT2G10608, AT3G03610, AT1G14630, AT5G27730, SMG7, G6PD5, AT1G23150, NAPRT2, NAC019, DEK1, FRB1, VSP1, WRI4, AZI1, AT2G07550, AT4G08090, AT3G55566, AT1G11670, ML4, TCP12, AT3G28580, AT3G12915,
AT1G44085, AT1G54660, WAT1, ROC5, PXMT1, AT3G46960, AT1G12870, RTFL16, AT1G70880, AT2G41750, AT1G72760, LOV1, MRPL11, IQD19, AT4G16563, AT5G38080, ATRX, PEL1, AT3G13690, AT5G35076, NIA2, AT4G02860, AT3G28190, AT3G22970, ACBP4,
ZCW7, AT5G05300, MAN1, RNEE/G, AT2G46890, RAD9, AT3G10770, PMT2, AT1G05250, AT1G43845, AT3G45810, AT1G02210, FRS10, KNAT2, UVR8, AT5G60610, FLS2, OTP81, CLE13, AT5G16430, HSPRO2, AT5G02860, AT3G18560, AT1G19485, AT4G08038,
AT5G08750, KT1, AT2G02498, SOUL-1, AUX1, CKA3, AT4G14230, PRB1, ALMT9, AT1G17680, AT4G26255, AT2G43700, AT5G62350, AT5G20090, AT4G20730, GUS1, SUC5, AT1G73470, AT1G56400, DRIP1, ATOZI1, AT5G35510, PRN, AT3G28923, AT3G57340,
AT4G33467, AT3G05220, AT1G24510, NF-YC12, AT3G18500, AT3G28770, AT1G67910, PHT4;1, BLH3, AT4G18395, AT2G33205, AT5G50900, AT2G39860, AT2G14835, AT4G17975, AT4G30320, AT5G16740, ALPHA-SNAP1, AT4G06497, CRF3, HIT1, AT3G44805, AT1G10705, AT5G38790, MPK5,
AT4G11410, MYB81, AT2G31440, AT3G61170, ALY4, AT4G19150, AT4G03038, AT5G43680, AT1G27100, VPS54, AT5G22580, AT3G49330, CLA1, AT5G34869, AT1G15640, AT5G03610, LCR66, AT1G20520, AT5G51670, AT5G10980, KINESIN-12B, AT5G60142, CYCB2;3, AT5G21070, AT3G07260,
AT3G21540, AT2G32020, AT1G54790, PUM15, AT1G77520, AT1G42980, AT4G27190, MSS1, SVB, NPY5, FOLB2, AT1G65080, TPPH, DOF4.5, ADF5, AT5G15815, AT4G02120, AT4G16460, AT2G21380, CYP706A4, PAP14, AT4G16830, AT4G29970, AT1G78210, RECA2,
AT5G04120, AT2G25640, AGL33, LZF1, PROPEP3, AT2G47360, ELF4-L4, AT2G29654, AT3G47170, AT2G06541, ABCI15, SK9, AT3G42203, FLA18, PAPP2C, AT4G16040, HKT1, AT1G70220, AT2G36170, AT1G66300, STS, AT5G07571, AT1G23910, PGPS2, AT2G19806,
AT2G22200, NUC, GAI, AT3G05685, AT1G67035, AT4G36700, AT4G05590, AT3G29036, AT4G11030, RECQL2, GEX2, AT2G13510, AZG2, MYB67, AT5G50090, TCP4, AT2G42040, PRF3, AT3G22072, SGP2, AT4G06608, AT1G16250, AT3G23090, AT4G08056, U60.1F,
YUC10, AT1G52700, AT1G58060, AT5G01170, AT3G53600, AT4G05160, KCS2, AT1G02660, AT4G30230, AT5G06520, AT1G70885, AT1G02990, AT4G34035, PRMT3, PRR7, NdhM, AT5G47930, AT2G42940, AT5G44910, AT3G27210, AT5G22020, AT1G13610, ABCG11, AT1G12180, AT3G44718,
AT5G15300, CEL2, AT2G41610, AT1G02952, AT5G44574, AT1G66110, COR413-PM2, PSBR, MAD1, AT5G22120, AT1G30282, IDL2, IDL4, AT3G51400, VDAC5, AT1G05520, AT1G53430, EMB25, AT3G13225, XIH, HB25, ABCA5, ABCC5, ZAR1, AT3G52250,
TIM44-2, NRP2, AT5G21105, AT2G34740, HB28, CHR18, AT5G45580, AT5G07800, AT1G10410, RLP20, AT4G28180, AT4G29890, AT4G07780, AT4G02400, AT3G15720, AT2G01820, AT5G14080, MYB74, AT3G13670, EMB3113, AT4G14615, AT4G23870, PPD1, AT5G28672, ACHT2,
AT4G21140, SUB, AT1G27213, PUP5, AT1G60610, AT4G09625, UMAMIT25, AGL80, AT2G41910, AT1G18490, AT5G21090, PLDGAMMA3, AT5G61140, AT1G78040, LAX3, AT5G19830, AT2G28990, AT2G24600, AT1G12000, AT2G41380, CEF, AT3G15480, AT5G12050, MKK7, AT2G31110,
AT5G47000, AT4G36530, AT4G04270, AT2G36571, AT5G01230, AT2G13363, OFP9, AT5G13548, TCX2, AT5G52490, AT1G19840, AT3G07760, AT4G17660, BCAT4, PAP22, AT4G03565, AT2G29340, AT5G56590, AT5G01760, PGL5, AT3G28780, PAP28, AT2G41120, PTAC12, PD1,
AT4G24790, AT3G07720, AT4G32375, AT4G14380, AT4G30993, LSH3, AT5G03880, AT2G26050, AT3G49650, AT1G02810, AT1G70110, AT5G49990, RUG2, AT5G01110, AT1G30820, DABB1, AT1G70740, AT1G11572, IAMT1, DPE1, AT5G65400, AT2G38160, AT5G08650, AT4G04530, AT4G30780,
AT3G28855, FSD1, AT5G56700, AT3G56810, ENODL18, DRP3A, AT1G56220, RTFL17, AT4G31985, AT5G27850, XSP1, GIK, TBL2, IQD5, AT5G66270, AT1G27435, AT4G07331, AT5G05282, LCR1, AT5G50110, AT4G23610, ESM1, SCRL15, MIR167a, NPSN11,
PAP8, BAG1, AT5G17500, AT1G33110, AT1G71420, AT1G36225, RABB1a, AT3G04490, AT3G48515, AT2G16005, ICK5, AT2G15318, AT2G40200, LAX1, OLI2, OVA6, AT4G19620, AT4G06631, RTFL14, AT2G06303, AT1G10455, SFR6, AT4G24950, AT3G54530, AT3G13500,
CYP705A12, TUA5, AT1G54070, AT5G42591, AT2G34170, AT2G47440, AT5G62580, AT1G28180, AT5G41170, AT2G10990, AT5G59790, FLS5, AT3G52790, AT1G14190, EXLB1, CYP71B11, GFA2, AT5G60760, AT2G40270, TI2, PPL1, UBC37, AT2G28970, ACT7, ALDH6B2,
AT1G14470, AT5G55410, AT2G27670, RbcX1, SFP2, ESE3, APRR6, AT1G19380, AT1G71700, AT2G42970, AT5G12360, EXO70H5, FRA1, PLL3, AT2G46780, PUP1, AT4G12790, NET4B, AT5G07322, ALDH22A1, AT1G33600, AT5G17140, CIP111, RR16, AT3G47610,
AT4G06599, AT1G61030, EICBP.B, RLK1, AT4G37520, ACDO1, AT4G19510, NF-YA9, c-NAD-MDH3, DBP1, PUM10, AT4G08570, AT4G02620, AT5G37990, MRU1, AT3G07570, PYL6, AT5G04760, AT3G11310, AT1G22330, AT1G19060, AT4G34810, ISPF, MYB108, EXP3,
AT5G53050, VPS2.1, AT1G76820, AT5G02080, CESA1, GOS11, TOPP4, NiaP, AT2G07320, AT2G01422, AT3G13227, PG1, AT2G05518, AT5G28260, XTH33, AT4G08091, IPT2, AT3G23160, AT2G05760, AT3G56200, AT5G03850, BBX30, AT4G31875, AT5G57330, IGPD,
PSAT, GLR1.1, FUT4, AT2G10614, AT4G29620, SCPL34, PAP11, AT5G44565, AT5G37010, AT5G22608, AT5G67510, p24delta5, AT5G46530, AT4G09890, AT4G12000, AT1G20640, PP2-B11, AT2G28730, LTPG2, TCP1, ORP3B, AT1G34250, AT3G06640, AT3G31990, LOB,
PIRL6, AT1G41870, CLT2, AT3G20030, AT5G03430, AT4G17840, GXMT1, UCNL, ABCF1, AT4G01110, GSTF10, ANNAT2, WOL, EGY1, AT2G35859, PPX2, AT3G50140, ARPN, ASF1B, AT4G19940, AT5G56452, NdhO, AT4G23670, GSL12, AT2G23950,
AT5G27882, CHX9, AT5G38030, AT1G06990, NOI, TOM22-V, AT1G10640, ZPR3, scpl48, ZPR2, AT1G51870, AT1G09690, MVD1, AT5G41390, AT3G60410, AT4G22190, AT3G23970, AT5G64100, AT1G21470, AT1G34110, J3, AT1G19000, AT2G14115, GALS3, AT5G53940,
ROC2, TBL14, AT2G20380, FEY, RPL9, ICS2, MTR4, LINC2, AT2G23690, WPP3, ARF11, GCN2, NLP7, AT3G11690, AT1G70200, WAVE2, AT2G27800, CYSB, AT1G36320, AT4G02740, GSTU23, DAU1, AT4G09647, AT1G12244, AT2G47560,
LTP6, ACP2, PA200, AT1G03070, AT5G14990, AT3G13030, AT1G20370, AT1G43150, AT5G52810, AT5G03660, NCED2, AT3G33169, AT1G11880, AT1G32710, AT3G09950, ABCA9, HDG9, DEG15, AT3G30849, PUB23, UBC4, AT5G28253, VAMP725, AT1G03220, SUC1,
AT4G37895, ACR10, AT2G44500, AT1G07940, AT4G19420, AT3G02500, AT4G08550, CYP705A33, AT1G35150, IRX14, AT1G26800, PnsL4, ARFB1A, PYL10, AT5G15320, AT1G69090, AT2G24240, AT2G45720, AT5G39245, AT5G40270, AT5G11020, PARVUS, AGO1, AT3G59695, GOX3,
AT1G56480, AT2G24040, AT3G45460, RABA4D, AT5G53310, AT5G18850, MIM, AT5G66930, AT4G11910, AT5G47815, RPL, AT3G46770, AT1G12050, LUH, BGLU32, emb1027, TRM11, AT3G56310, UXS3, WOX4, AT5G33990, GONST3, AT5G03510, RBK2, AT3G04040,
AT4G12690, AT5G50050, AT3G50810, DRT101, AILP1, AT1G17500, AT1G66610, IGMT5, TPX1, AT1G66475, ATVPS33, AT1G64470, TOC64-III, ACC1, PIMT1, COP1, AT1G66480, AT4G30825, AT3G51340, AT3G12390, AT2G05790, AT1G09050, AT5G45276, AT5G65660, AGL6,
ADC2, Fh5, IVD, AT5G25955, AT5G43100, AT3G51700, SEC5B, AT3G13594, AT2G41600, SMB, AT1G27200, RHC2A, AT3G11100, PCR1, CYP705A17P, PIP5K9, BBX27, LSH8, AT3G23370, AT4G11400, WRI1, AT4G26290, AT2G22580, AT1G19025, AT4G29680,
ABCG20, DWF4, AT1G63280, AT5G50335, PRP40B, AT1G68180, TET4, AT5G43415, DTA4, PPa4, AT5G07225, BPC6, AT5G47540, AT1G16180, UBQ5, AT5G08510, AT2G15020, AT1G08035, MYB28, AT3G60965, AT1G23390, AT5G50410, AT1G37010, AT3G50764, MYB47,
AT1G52350, NAC074, emb1441, AAE12, MKK9, AT1G28090, SNRK2.5, AT1G50650, AT4G17810, AT2G37470, AT3G54070, AT4G31140, AT1G30350, AT3G42590, OCT1, AT1G19290, AGL78, sks7, AT1G55660, AT1G61490, AT2G36700, SPHK1, AT4G11745, FAD5, AT1G32780,
AT4G02900, AT1G68820, AT3G15780, ZFP3, AT2G25070, ENGase85A, AT1G65560, AGP7, TRO, AT1G06710, ERF15, WVD2, AT2G40530, AT2G18735, AT2G02060, AT1G56700, AT3G11620, AT1G07520, RAD51C, AT4G31790, AT1G04990, AT2G20740, AT1G23750, CIPK12, FAH1,
emb1379, AT1G19835, BBX21, AT1G37080, AT5G24010, LPA66, APT4, AT5G57670, AT2G28710, AT2G25210, AT2G28580, AT4G33150, VAB3, NCRK, TPR5, BZIP27, AT1G51200, HB-1, AT1G22670, LTP5, AT1G55770, SIAR1, CAND1, AT3G44235, AT1G58120,
AT5G52030, AT1G22810, AT1G20950, AT1G78780, NST-K1, GGPS3, AT4G25150, MYA2, AT5G14480, AT5G43710, AT1G14240, AT1G65940, GSL09, AT3G26880, AT2G04045, PAP3, UGT73C7, AT2G16980, AT5G26015, MT3, PFA-DSP2, AT2G39130, AT5G06660, LCR14, AT2G46050,
AT2G18070, AT3G19274, AT5G47020, AT1G13680, AT1G13310, AT3G42220, GSTU3, AT5G61100, rps15ae, AT5G31804, HEC3, PRR2, AT4G04601, emb2004, AT3G30211, AT1G23950, AT4G10070, ACR4, AT3G29633, EDA40, AUR3, PTAC7, AT5G24890, AT4G37080, AT2G45010,
AT5G47030, PAPS2, AT5G44830, AT3G16560, AT1G64590, AT3G24480, MAP70-4, AT1G26916, AT3G60860, PEP, AT1G61660, AT1G68360, AT1G69470, AT1G69280, CBP60G, AT5G26730, emb1273, NdhS, AT2G45910, NTT, AT5G55180, E1 ALPHA, AT2G12461, ORC5, BGLU44,
FRO5, AT2G35382, AT1G11240, AT1G76210, AT5G38975, PLPB, AT5G55640, AT1G36980, AT5G35730, AT5G41350, AT1G70581, OFP8, AT5G19030, PHOT2, LCR28, AT1G33910, AT2G36053, NRPB10, AT1G50750, PRMT6, MYB50, WRKY61, AT3G59850, AT3G23255, HOT5,
CLE43, AT1G11360, AT2G47550, AT1G30320, AT4G32870, IGMT2, eIFiso4G2, KAPP, CHLM, AT3G54290, AT4G21213, AT5G48340, AVA-P4, AT4G40050, AT4G14900, AT5G18130, AT1G62070, AT3G54780, AT5G45650, AT2G27460, MIR395f, BIR1, AT5G02180, AT1G60783, CYP79B2,
AT2G25270, AT1G28323, AT4G04760, AT2G07540, AT4G26120, AT5G42530, FUC95A, GDU5, EMB2773, AT4G25740, AT4G16500, AT5G48730, TAT3, PTI1-4, CP1, AT5G35890, AT3G14560, FK, AT4G08850, XTH3, AT1G44608, emb2410, AT2G20298, AT3G55890, CRK25,
NAC058, AT2G36916, AT3G27809, AT2G27950, TBL28, AT5G65560, TPP2, PKS1, BBD1, DRT100, KDR, AT4G04316, AT5G12040, OCT2, ArRABA1h, AT3G09000, AT3G31980, MYB31, CLE21, AT1G31780, AT3G62200, AT1G61840, AT3G31460, BFT, AT1G10090,
AT2G41820, AT4G23780, ABO3, ATRER1C1, IPK2a, AT5G62930, AT3G44010, AT3G29270, AT5G12270, AT4G05594, SSL3, AT5G32702, AT4G19670, AT1G58230, RPH1, AT4G07790, AT1G05700, PP2AA2, AT3G52302, LARP6a, SIP3, AT1G78265, RH8, AT5G06125, AT1G73490,
AT3G16780, AT1G77500, AT5G33421, AT1G69450, AT4G36370, AT5G06890, PIL2, AT2G32795, AT3G60540, AT1G27670, AT1G76270, AT2G16690, AT5G33270, OWL1, AT5G11960, AT3G27473, AT2G22070, AT3G23600, AT5G54760, PDF1A, AT4G03010, AT5G25305, RAP2.1, AT1G14730, AT4G15700,
AT4G03250, PGL1, AT5G06260, AT3G60961, WRKY17, AT1G44835, AT1G32585, AT5G57340, AT5G47300, AT1G32670, AT1G70270, AT1G78070, AT3G17350, AMT1;2, AT1G62790, AT1G28327, AT1G17520, AT1G07470, MYB72, AT5G41760, AT5G44680, AT3G51180, AT5G17725, AT1G68570, EGL3,
MGD2, AT1G44045, RLM3, MS1, AT1G55915, LBD11, AT2G06020, AT4G29103, AT1G53220, AT1G71865, AT5G28470, AGP5, AT3G19400, AT1G10310, AT1G12390, EMB2771, AT4G07990, AT1G69710, AT1G60060, AT5G09460, LTL1, TRM28, ARL1, AT3G13610, bZIP23,
AT1G15620, AT4G08160, ATMPK8, AT4G00300, GSTF14, AT4G31470, AT5G23870, CCT1, AT4G30410, MYB104, AT4G27090, AT1G10050, AT2G24230, AT1G69150, AT3G21710, AT2G13990, SDP6, WRKY65, PHO2, BLH4, UGT75B1, MIR778, AT4G36840, AT5G44010, AT4G35030,
AT4G39700, AT5G36900, BPEp, ANT, AT3G07210, AT5G59660, ALPHA DOX2, AT5G52720, CP12-2, BOP2, MIR418, FAB1A, KRP2, AT5G02220, AT1G72510, AT5G54450, AT2G42920, NRT1:2, MCM4, ERH3, GA1, AT1G76280, AT5G05130, AT5G25990, AT1G52670,
EIF4A-III, AT2G33730, AT5G54360, UMAMIT40, WOX12, NUDX25, SEC61 BETA, emb1579, AT1G47920, AT1G19490, AGY1, AT4G24320, AT3G23605, ASN2, AT4G26980, MYB26, CYP81D4, HAT14, AT1G60900, RH39, FBS1, HL, AT1G29850, AT3G14750, AT3G22430,
AT5G23212, PROT1, AT4G07324, CYCD2;1, AT3G04721, AT1G73980, AT2G04060, AT5G04380, AT1G36100, AT3G12830, AT1G67900, BHLH101, AT3G54450, AT5G48900, AT4G08093, BLH11, AT5G55720, AT1G76600, AT5G17350, AT5G44630, AT1G70620, AT1G68980, AT5G59260, AT3G57157, AT5G35470,
SCPL11, NAC2, ORG4, AT5G51950, PDX1.2, AT5G28500, NAS2, AT3G62370, AT1G48510, AT2G17880, SCPL13, AT3G11490, AT2G28480, EMB1135, AT2G26780, EMB3141, AT2G21210, EXPA4, SMT3, AT3G02250, AT3G23645, AT5G62110, AT5G24740, AT3G59940, AT2G22805,
AT2G32730, TTL3, PSAK, AT1G21525, AT2G17033, BRX-LIKE3, FKBP15-1, AT3G22220, NAC061, MOM, AT2G33250, AT3G56030, OPT7, MSL10, PANK1, SULTR2;1, MIR164a, GLN1;5, AT1G53400, BRG3, GSTU15, AT3G27965, AT4G37850, AT3G57900, scpl23,
VLN3, AT2G26210, NF-YB11, AT3G57780, AT3G10974, NAC046, AT3G28570, GTR2, AT1G61667, AT5G43930, AT1G24220, LEP, AT1G27280, AT4G29420, AT3G18779, AT1G50954, AT1G66553, AT2G18630, ORA59, AT2G10605, AT2G34820, AT5G02830, AT5G29708, AT4G08610, AT1G61710,
AT4G04525, MIR172c, AT4G10990, AT1G26350, BAT1, AT1G22140, AGL20, AT1G03910, AT1G62820, AT5G28560, ESE2, AT3G29680, AT2G16900, AT5G41310, OPS, AT2G43090, AT3G47400, AT3G18050, AT5G46100, AT1G24485, AT3G30380, AT1G52820, CYP98A3, AT3G62270, AT4G31810,
UMAMIT15, AT5G18525, AT1G76070, ICME-LIKE2, AT1G28375, AT5G46890, AT5G24879, AT4G29035, AT1G23530, RRTF1, AT1G66235, AT2G15520, SVL1, AT1G36130, GPAT1, AT4G02660, ATL15, SOB3, EPS1, AT1G77830, GRP23, NUDT4, AT5G35450, AT4G10290, RKF3,
AT4G18340, SHM1, AT5G07910, EMB1030, ADCL, VSR1, XIB, AT2G26110, AT5G05010, AT3G46904, AT5G14850, AT3G15040, AT4G10620, EDR1, AT5G36925, SWEET17, AT4G37022, FIP2, TOPP5, PIP2E, AT5G37570, Cand2, AT3G50610, HR4, ATCSLA15,
AT4G06646, GRH1, SPA3, AT1G62050, AT5G50760, AT3G59640, LBD42, LAC17, EIF3C, AT1G22750, AT5G01365, RIN3, AT2G02840, AT3G05950, AT4G28840, 4CL2, AT5G02480, LAC14, JAL22, AT3G52660, AtLEA4-1, AT4G08280, AT1G79570, AT5G12350, MYB42,
UGT85A2, AT-IE, CHIA, PDE337, AT2G33960, AT3G53850, AT2G28410, AT1G62421, AT5G35965, LLG3, AT5G16730, AT3G52210, RWA1, AT1G62530, TT7, AT3G07840, AT3G42550, AT1G12190, AT2G07510, AT5G04320, AT5G54865, EMB2786, OEP16-3, AT1G53100, UBP25,
AT3G42714, AT1G34220, AT3G43520, RKF1, XRN2, AT3G59230, AT2G31860, GMD1, AT2G36980, AT3G59540, NAC012, AT2G07420, AT5G49140, AT3G12760, AT4G17850, AT5G28090, AT5G20580, SWEET8, KEU, AT3G42386, CHX3, AT2G42760, AT2G36340, AT5G44660, AT3G04525,
AT3G56408, AT4G37570, AT5G02650, QS, AT5G22610, SWEET12, AT3G32387, AT2G38510, AT1G06840, AT5G38200, AT4G16195, CLE4, PRF4, AT5G60553, AT5G03345, AT4G17505, ETT, AT3G45200, AT3G55410, AT1G66540, VIK, EXPA23, AT4G24380, AT2G15910, AT3G62580,
AT4G08098, SDG4, IDH-V, AT1G20230, AT1G62290, AT5G45630, ARLA1C, AT2G16710, CPK5, AT1G80170, MEE27, AT2G02190, DAYSLEEPER, AT1G58235, AT3G50800, AT5G35912, PTAC3, IRX9, AT3G61410, CPR1, AT2G40711, JAZ3, WSD1, AT5G35495, HB4,
AT2G44525, AT3G14280, AT3G11960, HA2, AT3G14431, RALFL4, ALN, MCM2, AT1G21000, RUP1, AT3G41979, AT2G03260, AT1G43766, AT2G10600, CLE18, BBX19, PANK2, AT4G31180, AT1G12120, ATMIN7, AT1G12470, AT5G57170, AT3G15690, AT3G06142, MEA,
AT3G25930, ACA3, AT4G25510, AT1G68810, AT1G42590, MUTE, AT3G27400, AT1G21020, SERK5, TLP8, MYB10, AT1G56423, PUP10, CYP708A3, WRKY48, AT5G45690, AT1G09800, AT2G43340, PGL2, NRT2:1, AT1G05894, AT1G60690, CYCT1;3, CYP71B12, AT5G34840,
CESA5, BAM5, CAD5, UMAMIT45, AT1G12070, MNP, AT5G37560, AT2G43740, PDE331, AT1G75900, AT3G03080, SCRM2, AT1G76580, AT3G61520, AT2G25380, MDAR6, NET1B, PUB29, GL22, PDS3, PME44, AT1G04720, AT3G22920, EMB2766, AT5G43440,
AT4G04745, AMR1, NACA2, AT5G04090, PSD2, CYP710A1, JAL33, AT1G27400, AT3G61898, AT3G52003, BEL1, AT1G73510, MAA3, KLCR2, TET9, AT1G31710, AT1G68160, AT5G15510, AT1G58265, THA1, IRX9-L, AT3G02468, AT2G04290, AT2G17710, AT2G15260,
GA2OX8, AT5G53380, MKP2, AGL8, DCP5-L, AT5G37380, MEF22, CNX7, NUA, AT5G04970, PLA2-ALPHA, AT1G31983, AT1G03515, AT4G21360, AT1G22410, AFP1, IRX12, AT5G35416, AT2G40745, CDL1, RTM2, AT5G32875, AT1G30090, AT2G40435, AT1G30660,
AT2G40480, AT5G48630, AT3G28140, AT2G40010, AT4G21437, BSK2, AT4G19160, AT3G06410, AT3G45840, PIL1, AT2G07620, AT5G43560, IMPA-5, AT2G39240, AT1G30130, AT1G44180, AT3G60770, RDR1, ATCSLA09, RHA2B, AT2G28540, AT1G56230, AT3G60110, AGP14, AT4G00390,
AT2G39975, AIL5, AT4G36520, AT2G04675, AREB3, AT5G43403, AT3G44793, AT2G36030, AT2G33796, AGL55, AT3G05725, AT5G42370, AT2G24620, LOG7, AT3G48195, RKL1, AT5G56040, AT2G14846, RPS5A, VPS2.2, AT3G15140, AT1G76230, AT1G43320, CER2, AT1G49180,
AT3G05980, FKD1, AT2G42060, SAG18, AT1G12530, AT5G26330, AT1G36280, CYCD3;1, PP2-A12, AT1G69680, AT4G03695, MTO1, CBL10, KTI1, AT4G03285, AT5G37475, AT1G05370, PAP19, AT2G17760, AT5G04310, RIC1, MIR426, AT4G06548, LBD13, AT2G21465,
AT3G52535, ELF5A-1, AT3G29790, AT4G24780, UMAMIT29, AT2G24440, AT1G10140, AT1G22250, CYP81F4, CYP71B5, RAP2.6, AT1G78895, AT3G56050, ABCI11, AT5G45095, AT-HSFB2B, AT2G42300, ACR5, AT1G31163, P5CS2, AT5G51590, AT3G13250, HB16, SCPL12, AT5G22930,
MORF9, GLTP1, AT2G36730, AT3G43930, AT4G16270, AT2G21830, AT3G27325, AT5G60370, AT5G18250, AT3G05390, TRM10, AT5G27771, MAP70-5, SUVH5, AT1G05040, SD2-5, AT5G30628, CALS1, AT4G18380, AT5G10620, AT1G15130, PnsL1, AT5G04910, QQT2, FRUCT5,
AT1G75710, AT5G48110, PIP2B, AT4G26210, AT3G30300, XCT, AT2G43860, AT2G25190, AT4G06700, AT5G43920, AT1G32970, AT3G27865, AT1G36600, AT4G06558, AT5G67350, AT1G48750, AT2G07240, AT1G72550, AT5G44000, FOLK, AT2G02835, SLK2, SRF6, FBL17, KT2/3,
AT4G13790, AT2G43780, GH9B15, AT5G44770, AT5G42660, PCN, AT3G32047, AT5G18550, AT3G46360, AT2G13140, AT5G37250, AT5G10960, AT1G49952, AT1G33770, IQD28, AT4G10895, B70, AT1G56553, NADP-ME3, AME3, AT2G10240, RHON1, XBCP3, AT1G54450, GDH2,
AT3G57060, AT5G17460, GSTU8, IAR3, AT4G38900, AT3G07400, AT4G08151, AT1G22030, ECHID, UGT74B1, AT5G02850, SULTR1;1, AT1G30890, ASL15, AT2G22730, AT2G06760, AT2G27260, AT5G04386, MYB120, CWINV2, AT1G53040, PTAC4, KNAT3, AT1G42490, AT4G14460,
AT1G68920, RALFL19, FRO6, AT5G11970, AT2G16015, AT3G24360, SPA4, PDF1, CYP96A4, AT3G04715, NIP6;1, AT2G40820, HMA2, AT2G44304, AT5G62370, AT5G49060, AT5G02230, GSTU26, AT5G61590, AT2G18200, MKP1, AT3G49710, AT1G42300, AT2G25870, TBL25,
ENODL21, AT1G36060, AT1G36925, SWEET4, AT5G09620, HSP81-3, TPS14, AT1G29500, AT5G19590, TDT, AT4G01455, AT1G73580, AT5G01712, APL2, AT5G25360, VAM3, AT1G06830, RPF2, AT5G35290, AT5G14560, VAG2, AT3G51670, PAPS3, CLUB, AT4G25980,
GAUT12, emb1138, AT1G17830, IRT2, AT3G23750, AT2G31370, TUB1, RR22, AT1G52870, AT1G06900, SHH1, C/VIF1, AT2G16895, ICDH, AT5G32690, AT3G10950, AT2G31862, AT1G05660, RTFL18, AT5G62750, VPS26B, AT5G65687, AT4G30097, AT1G79740, RHC1A,
ERL1, PAP24, AT4G21215, AT4G22440, AT4G37180, AT5G23155, PK1B, ATERDJ2A, AT4G32160, AT3G55420, AT1G05070, RABA5a, PP2-B6, AT3G57010, PIN8, MLP328, AT5G56960, AT1G17360, SAC52, AT1G52191, AT5G58110, AT5G19340, AT2G28870, AT1G54095
